signaling receptor activity
Homo sapiens, Gene Ontology annotations

Receiving a signal and transmitting it in the cell to initiate a change in cell activity. A signal is a physical entity or change in state that is used to transfer information in order to trigger a response.

Identifier: GO:0038023
Synonyms: receptor activity involved in signal transduction; signalling receptor activity
Parent terms: is a molecular transducer activity
Child terms with annotated genes: peptide receptor activity (130); nuclear receptor activity (59); transmembrane signaling receptor activity (1359); cell adhesion receptor activity (9); neurotrophin receptor activity (4); photoreceptor activity (17); coreceptor activity (69); protein-hormone receptor activity (22); urokinase plasminogen activator receptor activity (1); neurotransmitter receptor activity (98); pattern recognition receptor activity (59); corticotropin-releasing hormone receptor activity (2); advanced glycation end-product receptor activity (1); 4-hydroxybutyrate receptor activity (1); thrombospondin receptor activity (4); immune receptor activity (193)
Aspect: molecular function
Further genes annotated only to more specific terms: 1325
Evidence codes: IBA biological aspect of ancestor; IDA direct assay; IEA electronic annotation; IMP mutant phenotype; IPI physical interaction; ISS sequence or structural similarity; NAS non-traceable author statement; TAS traceable author statement

Genes annotated directly (154):
- THBD: enables, IDA (part of negative regulation of blood coagulation) PMID:10761923; TAS PMID:2822087
- CNTFR (ciliary neurotrophic factor receptor): contributes to, ISS
- CD300A (CD300a molecule): enables, IDA PMID:16339535; IDA PMID:22046970
- KRT1: enables, NAS PMID:11290596
- PKHD1L1: enables, NAS PMID:12620974
- PDCD1: enables, IDA (part of negative regulation of T cell mediated immune response to tumor cell; part of negative regulation of T cell activation) PMID:38377992
- LILRB3 (leukocyte immunoglobulin like receptor B3): enables, TAS PMID:9382880
- ROR1: enables, IDA (part of cell population proliferation; directly positively regulates protein tyrosine kinase activity) PMID:36949068
- CUL5: enables, TAS PMID:9581826
- IL18R1: enables, TAS PMID:9325300
- GP6: enables, TAS PMID:11027634
- BTLA (B and T lymphocyte associated): enables, IDA (part of negative regulation of T cell proliferation; has input PTPN11; directly positively regulates phosphoprotein phosphatase activity) PMID:15568026; IEA; IBA
- SEC62: enables, TAS PMID:9020021
- NOTCH4: enables, TAS PMID:11823422; IEA
- CD38: enables, IDA (directly positively regulates non-membrane spanning protein tyrosine kinase activity) PMID:11259373
- TLR4: enables, TAS PMID:10426995; IDA (part of toll-like receptor 4 signaling pathway; directly positively regulates molecular adaptor activity) PMID:15618008; IDA (part of toll-like receptor 4 signaling pathway; has input MYD88; directly positively regulates molecular adaptor activity) PMID:15618008; IDA PMID:15618008; 3 more
- NRP2: enables, TAS PMID:9288754
- PLAUR: enables, TAS PMID:10749881; NAS PMID:1689240; NAS PMID:8392005
- ATRN: enables, TAS PMID:10086356; IEA
- GUCY2D: enables, TAS PMID:1356371
- TLR3: enables, TAS PMID:10426995; IBA
- RNF139: enables, TAS PMID:9689122
- P2RY2: enables, TAS PMID:7779087
- TNFRSF10B: enables, NAS PMID:10549288; NAS PMID:9311998
- AMFR: enables, IPI with GPI PMID:1649192
- FKBP3: enables, TAS PMID:1374240
- TNFRSF1A: enables, ISS (part of tumor necrosis factor-mediated signaling pathway; directly positively regulates signaling adaptor activity); IEA
- TLR6: enables, TAS PMID:10426995; IBA
- TRA (T cell receptor alpha locus): enables, IDA PMID:31959982
- TNFRSF9: enables, TAS PMID:8262389; IEA; IBA
- PVRIG: enables, IMP PMID:26755705; IEA; IBA
- CLEC4M: enables, NAS PMID:11257134
- SLC20A2: enables, TAS PMID:8302848
- IZUMO1R: enables, IPI with IZUMO1 PMID:24739963; ISS (part of sperm-egg recognition; occurs in oocyte; occurs in plasma membrane); IBA; IEA
- CMKLR1: enables, TAS PMID:9144535
- LRRN2: enables, TAS PMID:9662332; IBA
- SQSTM1 (sequestosome 1): enables, IDA (part of positive regulation of autophagy) PMID:28871090
- NOTCH2 (notch receptor 2): enables, NAS PMID:9244302; IEA
- CD44: enables, IDA (part of NK T cell activation; has input LCK; directly positively regulates non-membrane spanning protein tyrosine kinase activity) PMID:37006235
- RTN4RL1: enables, IDA PMID:12694398; IBA
- CD86: enables, TAS PMID:7694363
- MCC: enables, TAS PMID:1848370
- PKHD1: enables, NAS PMID:11919560
- AMOT: enables, IDA PMID:11257124; IBA
- DERL1 (derlin 1): enables, NAS PMID:15215856
- NR2C1: enables, TAS PMID:3421977
- PRNP: enables, ISS (occurs in hippocampal formation; regulates long-term synaptic potentiation); IEA
- OR51E2: enables, ISS; IEA
- SLAMF8: enables, ISS; IBA
- CD36: enables, IDA (part of fatty acid transport; has input LYN; directly positively regulates protein tyrosine kinase activity) PMID:32958780; ISS (part of positive regulation of skeletal muscle tissue regeneration; part of positive regulation of stress-activated protein kinase signaling cascade); IEA
- ICAM1: enables, TAS PMID:2538243
- RRBP1: enables, TAS PMID:9628588
- CSF2RB: enables, TAS PMID:9410898
- SIGLEC7: enables, TAS PMID:10499918
- IGSF8: enables, IDA (part of positive regulation of cell migration; occurs in dendritic cell; occurs in plasma membrane) PMID:17785435
- RET: enables, TAS PMID:7824936
- CD7: enables, TAS PMID:11485208; IEA
- VAC14: enables, NAS PMID:8611628
- MMD: enables, TAS PMID:7503749
- LY75: enables, TAS PMID:9553150
- SELENOS: enables, NAS PMID:15215856
- TEK: enables, TAS PMID:10766762; IEA
- TNFRSF11B: enables, TAS PMID:9108485
- NRXN3: enables, TAS PMID:1621094
- CD5: enables, NAS PMID:1711157
- GABRA5: enables, TAS PMID:1321750; IEA
- IL10RB: enables, TAS PMID:8314576; IEA
- KIR2DL1 (killer cell immunoglobulin like receptor, two Ig domains and long cytoplasmic tail 1): enables, TAS PMID:7749980
- FPR2: enables, IDA (occurs in macrophage) PMID:25505240
- TNFRSF13B: enables, IDA PMID:10956646; TAS PMID:9311921; IBA
- IGF2R (insulin like growth factor 2 receptor): enables, TAS PMID:7753549; IEA
- NLGN3: enables, ISS; IBA
- TRAM1: enables, TAS PMID:1315422
- TNFRSF17: enables, TAS PMID:10908663; IEA
- CD226 (CD226 molecule): enables, IDA (occurs in plasma membrane; directly positively regulates protein-macromolecule adaptor activity) PMID:15039383
- SEMA4D: enables, IDA PMID:15613544
- ROBO4: enables, TAS PMID:14527427; IEA
- GUCY2F (guanylate cyclase 2F, retinal): enables, TAS PMID:7777544
- CD93: enables, IDA (part of angiogenesis) PMID:28671670; IDA (part of angiogenesis; directly positively regulates coreceptor activity) PMID:28671670; NAS PMID:9047234; IBA
- TREML2: enables, IDA PMID:18650384; IBA
- PLXNB2: enables, IDA (part of receptor-mediated endocytosis) PMID:29100074
- ANTXR1: enables, IDA (part of positive regulation of epidermal growth factor receptor signaling pathway; occurs in plasma membrane) PMID:30241478; IEA
- TNFRSF10A: enables, NAS (part of TRAIL-activated apoptotic signaling pathway; occurs in plasma membrane raft; directly positively regulates protein-macromolecule adaptor activity) PMID:19090789; NAS PMID:19090789; NAS PMID:9311998
- DAG1: enables, IMP (part of chondrocyte differentiation; part of cell surface receptor signaling pathway; occurs in articular chondrocyte; occurs in extracellular matrix) PMID:26290588
- PROCR: enables, TAS PMID:7929370; IEA
- TSHR: enables, IMP PMID:12045258
- EIF2D: enables, TAS PMID:2482295
- OR1E2: enables, TAS PMID:8004088
- F2RL1: enables, TAS PMID:8615752
- FAS: enables, TAS PMID:1375228; NAS PMID:7533181
- CCR6: enables, TAS PMID:9186513
- ICOS: enables, IDA (directly positively regulates protein serine/threonine kinase activity; directly positively regulates phosphatidylinositol 3-kinase regulator activity) PMID:33033255
- CXCR3: enables, IDA PMID:12782716
- NLGN1: enables, ISS
- CLECL1: enables, IDA PMID:19027044
- LYVE1: enables, TAS PMID:10037799; IEA
- TIGIT: enables, IDA PMID:24817116; IDA (directly positively regulates protein-macromolecule adaptor activity) PMID:24817116
- CD244: enables, TAS PMID:10358138; IDA (part of natural killer cell activation; directly positively regulates protein-macromolecule adaptor activity) PMID:27249817; IBA
- NOTCH3: enables, IMP PMID:15350543; IEA
- IL6ST (interleukin 6 cytokine family signal transducer): contributes to, ISS
- CD33: enables, TAS PMID:10611343
- SEC63: enables, TAS PMID:10799540
- GPA33: enables, TAS PMID:9012807
- SLC1A5: enables, TAS PMID:10051606
- SELP: enables, IDA PMID:7505206
- TLR8: enables, NAS PMID:12032557
- NGFR (nerve growth factor receptor): enables, TAS PMID:3022937
- TNFRSF25: enables, NAS PMID:9114039
- CD46: enables, TAS PMID:8402913
- LILRA2: enables, TAS PMID:9548455
- CD4: enables, TAS PMID:10413516
- OR3A2: enables, TAS PMID:8921386
- IL27RA: contributes to, ISS
- CSF3R: enables, TAS PMID:7542747
- CSF2RA: enables, TAS PMID:1358805
- ANPEP: enables, TAS PMID:1350662
- PVR (PVR cell adhesion molecule): enables, TAS PMID:2538245
- KLRK1: enables, IDA PMID:17562706; TAS PMID:2007850; IBA; IEA
- P2RY1: enables, TAS PMID:8630005
- FOLR1: enables, TAS PMID:10633085; IBA
- EPHB6: enables, TAS PMID:9207182
- ADAM22: enables, ISS (part of positive regulation of synaptic transmission; has input DLG4; directly positively regulates protein-macromolecule adaptor activity)
- BSG: enables, IDA PMID:11688976; IDA (part of photoreceptor cell maintenance; has input SLC2A1; directly positively regulates D-glucose transmembrane transporter activity) PMID:25957687
- AGER: enables, IMP (happens during prime adult stage; occurs in cerebral cortex; happens during late adult stage; occurs in cerebral cortex) PMID:15457210; TAS PMID:8751438; IBA
- CHRM3: enables, TAS PMID:10940357; IEA
- FZD4 (frizzled class receptor 4): enables, ISS (occurs in hippocampal neuron; part of Wnt signaling pathway); IEA
- RTN4R (reticulon 4 receptor): enables, NAS PMID:11201742; ISS
- TRB: enables, IDA PMID:31959982
- IL10RA: enables, TAS PMID:8407942
- TREM1: enables, TAS PMID:10799849
- OPN1SW: enables, TAS PMID:2937147
- KLRG1: enables, TAS PMID:9765598
- TREM2: enables, IMP (occurs in mature microglial cell; causally upstream of positive regulation of phagocytosis, engulfment; part of phagocytosis, recognition) PMID:32514138; IEA; ISS (occurs in microglial cell) PMID:29518356
- KIR2DL3: enables, TAS PMID:7749980
- PLA2R1: enables, IDA PMID:7721806
- NRXN1: enables, TAS PMID:1621094
- NPY2R: enables, TAS PMID:1321422
- ITGAX: enables, TAS PMID:2303426; IBA
- TNFRSF11A: enables, TAS PMID:9367155
- ACKR1: enables, TAS PMID:7689250
- APLNR: enables, TAS PMID:9792798
- TMEM123: enables, NAS PMID:9600958
- ADCYAP1R1: enables, TAS PMID:7902709
- P2RY11: enables, TAS PMID:9405388
- CD40: enables, TAS PMID:10092834; IDA PMID:38494863; IDA (directly positively regulates ubiquitin protein ligase activity) PMID:38494863; IEA
- CD2: enables, NAS PMID:7544493; IBA
- CNTNAP1: enables, TAS PMID:9118959
- SLC20A1: enables, TAS PMID:8041748
- CUBN: enables, TAS PMID:10080186
- TEX264: enables, IDA PMID:31006538; IMP PMID:31006538
- LRP1: enables, TAS PMID:10880251
- BTN1A1 (butyrophilin subfamily 1 member A1): enables, TAS PMID:8611614
- RTN4RL2: enables, IDA PMID:12694398; IBA
- NPC1: enables, TAS PMID:9211849

Genes annotated directly: enables, IEA (81):
- ANTXRL (ANTXR like)
- ATP6AP2 (ATPase H+ transporting accessory protein 2)
- ANTXR2 (ANTXR cell adhesion molecule 2)
- GRIN2B (glutamate ionotropic receptor NMDA type subunit 2B)
- GABRA3 (gamma-aminobutyric acid type A receptor subunit alpha3)
- PRTG (protogenin)
- GRIN3A (glutamate ionotropic receptor NMDA type subunit 3A)
- GFRA4 (GDNF family receptor alpha 4)
- GRIA2 (glutamate ionotropic receptor AMPA type subunit 2)
- EDAR (ectodysplasin A receptor)
- OR56B1 (olfactory receptor family 56 subfamily B member 1)
- OR56A5 (olfactory receptor family 56 subfamily A member 5)
- GABRA1 (gamma-aminobutyric acid type A receptor subunit alpha1)
- OR51B2 (olfactory receptor family 51 subfamily B member 2)
- OR51A2 (olfactory receptor family 51 subfamily A member 2)
- JMJD6 (jumonji domain containing 6, arginine demethylase and lysine hydroxylase)
- OR51B4 (olfactory receptor family 51 subfamily B member 4)
- OR51E1 (olfactory receptor family 51 subfamily E member 1)
- TNFRSF13C (TNF receptor superfamily member 13C)
- STRA6 (signaling receptor and transporter of retinol STRA6)
- NLRP6 (NLR family pyrin domain containing 6)
- OR51G1 (olfactory receptor family 51 subfamily G member 1)
- GRID2 (glutamate ionotropic receptor delta type subunit 2)
- GRIK4 (glutamate ionotropic receptor kainate type subunit 4)
- OR56A1 (olfactory receptor family 56 subfamily A member 1)
- OR51Q1 (olfactory receptor family 51 subfamily Q member 1)
- OR56A4 (olfactory receptor family 56 subfamily A member 4)
- OR51V1 (olfactory receptor family 51 subfamily V member 1)
- TGFBR2 (transforming growth factor beta receptor 2)
- LEPR (leptin receptor)
- GRIA3 (glutamate ionotropic receptor AMPA type subunit 3)
- OR51F1 (olfactory receptor family 51 subfamily F member 1)
- GRIN2D (glutamate ionotropic receptor NMDA type subunit 2D)
- GRIK3 (glutamate ionotropic receptor kainate type subunit 3)
- OR51F2 (olfactory receptor family 51 subfamily F member 2)
- GRIK1 (glutamate ionotropic receptor kainate type subunit 1)
- NOTCH1 (notch receptor 1)
- OR51A4 (olfactory receptor family 51 subfamily A member 4)
- GRID1 (glutamate ionotropic receptor delta type subunit 1)
- OR51H1 (olfactory receptor family 51 subfamily H member 1)
- GRIN2A (glutamate ionotropic receptor NMDA type subunit 2A)
- OR51I2 (olfactory receptor family 51 subfamily I member 2)
- GABRA6 (gamma-aminobutyric acid type A receptor subunit alpha6)
- P2RX7 (purinergic receptor P2X 7)
- PEAR1 (platelet endothelial aggregation receptor 1)
- OR51I1 (olfactory receptor family 51 subfamily I member 1)
- AVPR2 (arginine vasopressin receptor 2)
- OR51B6 (olfactory receptor family 51 subfamily B member 6)
- ERBB3 (erb-b2 receptor tyrosine kinase 3)
- GRIA4 (glutamate ionotropic receptor AMPA type subunit 4)
- OR56B4 (olfactory receptor family 56 subfamily B member 4)
- PPARA (peroxisome proliferator activated receptor alpha)
- OR51A7 (olfactory receptor family 51 subfamily A member 7)
- OR51T1 (olfactory receptor family 51 subfamily T member 1)
- TNFRSF19 (TNF receptor superfamily member 19)
- GABRA2 (gamma-aminobutyric acid type A receptor subunit alpha2)
- OR56B2 (olfactory receptor family 56 subfamily B member 2)
- MLNR (motilin receptor)
- NECTIN1 (nectin cell adhesion molecule 1)
- EPHB2 (EPH receptor B2)
- GRIK2 (glutamate ionotropic receptor kainate type subunit 2)
- GABRA4 (gamma-aminobutyric acid type A receptor subunit alpha4)
- OGFRL1 (opioid growth factor receptor like 1)
- ITGB1 (integrin subunit beta 1)
- GRIA1 (glutamate ionotropic receptor AMPA type subunit 1)
- GRIN2C (glutamate ionotropic receptor NMDA type subunit 2C)
- GRIN3B (glutamate ionotropic receptor NMDA type subunit 3B)
- OR51B5 (olfactory receptor family 51 subfamily B member 5)
- ANXA2R (annexin A2 receptor)
- GRIK5 (glutamate ionotropic receptor kainate type subunit 5)
- OR51G2 (olfactory receptor family 51 subfamily G member 2)
- GFRA2 (GDNF family receptor alpha 2)
- GHSR (growth hormone secretagogue receptor)
- OR56A3 (olfactory receptor family 56 subfamily A member 3)
- OR51M1 (olfactory receptor family 51 subfamily M member 1)
- OR51L1 (olfactory receptor family 51 subfamily L member 1)
- OR51D1 (olfactory receptor family 51 subfamily D member 1)
- CLEC4E (C-type lectin domain family 4 member E)
- OGFR (opioid growth factor receptor)
- OR51C1 (olfactory receptor family 51 subfamily C member 1)
- EDA2R (ectodysplasin A2 receptor)

Genes annotated directly: enables, IBA (67):
ITGA2B, CHADL, LRRC17, DCBLD1, SLAMF9, PAQR5, LRRC15, RTBDN, CEACAM21, LRIG1, VASN, CHAD, SLAMF6, IGFALS, LRRC24, LRRN3, NYX, ITGA11, CPN2, ELFN1, CD84, ITGA10, CD180, ITGAD, ITGAL,
LRRC32, DCBLD2, ELFN2, ITGA6, SLAMF7, TLR5, LINGO1, TLR10, ITGA1, LRRTM4, ITGAE, PAQR9, LRRTM1, ITGA3, ITGA9, ITGA7, LRRTM3, OXGR1, TLR2, ITGA8, LRRC3C, ITGAV, FOLR2, PAQR6, ITGA2,
ITGA4, GP1BA, KLRB1, LINGO4, ITGAM, LRIG2, NCR2, LY9, TLR1, LINGO3, LINGO2, FOLR3, LRRC3B, TRIL, LRRN1, TREML4, LRIG3

Genes annotated directly: enables, IEA; IBA (7):
- CD200R1 (CD200 receptor 1)
- CD200R1L (CD200 receptor 1 like)
- GFRA1 (GDNF family receptor alpha 1)
- GFRA3 (GDNF family receptor alpha 3)
- GFRAL (GDNF family receptor alpha like)
- GRIN1 (glutamate ionotropic receptor NMDA type subunit 1)
- SLAMF1 (signaling lymphocytic activation molecule family member 1)

Genes annotated directly: enables, IBA; IEA (6):
- SIGMAR1 (sigma receptor chaperone 1)
- LRRC19 (leucine rich repeat containing 19)
- SUCNR1 (succinate receptor 1)
- ADIPOR2 (adiponectin receptor 2)
- ITGA5 (integrin subunit alpha 5)
- ADIPOR1 (adiponectin receptor 1)

Complexes and other annotated entities (1):
- Interleukin-16 receptor-ligand complex: enables, NAS PMID:9422780
